Gene list: cardiac interstitial fibrosis
Species: Mus musculus (genes given as human orthologs)
Database: Harmonizome dataset MPO Gene-Phenotype Associations
Description: formation of fibrous tissue within the interstices of the heart as a result of repair or a reactive process (Mammalian Phenotype Ontology, MP_0005608)
Link: http://www.informatics.jax.org/searches/Phat.cgi?id=MP:0005608
Set type: phenotype
Association: gene-phenotype associations from phenotyping studies of knockout mice
Measurement: association by various assays depending on phenotype

Genes (35):
MYH10, NEK6, RAF1, SOS1, DES, TLR2, TNNT2, SLC4A1, PLAT, NPY1R, TTN, BCL6, MT-CO1, MYLK3, NPR1, ATP2A2, MYH6, CSRP3, NOX4, SLC8A1, SLC2A4, WRN, HEY2, IGHMBP2, ACE2,
ZMPSTE24, DNM1L, PLAU, AGTR1, ASXL2, OPA3, LAMA4, TNNI3, MYBPC3, LMNA
